Organism: Homo sapiens
Source: DisGeNET, all sources
Class: Congenital Abnormality

Score 0.1 to 0.3 (14):
ATR CENPE COL3A1 PCNT RBBP8 TRAIP PLK4 POLR3A B4GALT7 CEP152 CHD7 CPAP ATRIP ESCO2

Disease: Absent earlobe
UMLS: C1849364
